Organism: Candida tropicalis MYA-3404
Source: Gene Ontology annotations
Aspect: biological process
Evidence codes: IEA electronic annotation

Genes annotated directly (3):
- CNB1 (calcineurin regulatory subunit B): acts upstream of or within, IEA
- HSP104 (chaperone ATPase): acts upstream of or within, IEA
- HSP21 (Hsp21p): acts upstream of or within, IEA

GO term: cellular heat acclimation
Any process that increases heat tolerance of a cell in response to high temperatures.
Identifier: GO:0070370
Synonyms: cellular thermotolerance
Parent terms: is a heat acclimation; is a cellular response to heat
